Organism: Homo sapiens
Source: Enrichr library Rummagene signatures
Set type: gene sets mined from supplementary tables of open-access papers
Resource: https://rummagene.com/

Labelled down (158):
LDLR, PPP1R10, SEC14L1, PSG3, SERPINA3, MYL12A, WDFY3, GABARAPL1, GFPT2, GPR183, CHPT1, CELF2, ASXL1, FZD5, CXCL3, GPX3, RBBP6, GNAQ, PSG9, NEBL, PTX3, PSG7, TMEM97, ID1, HLX,
CXCR4, MEFV, SULT1B1, NUP98, SCN1A, MMP25, AGFG1, DOK3, DDX3X, MYNN, BCAT2, AHNAK, CYTIP, RAB2A, CHD1, SRPX, MYL12B, DESI2, ZFYVE16, CTH, LMCD1, SLCO4C1, DOCK9, AREG, IL10,
SERPINE1, TLR4, TFPI, CHCHD7, KLF2, PSG4, PSG8, ETNK1, CBFA2T3, MTHFD2, G3BP1, SAP30, JAK1, BRINP1, GABARAPL3, STON1, SORBS1, NAMPT, NR5A2, SPRING1, NFKBIB, FMO5, PTPN12, ETV3, CXCL2,
SLC7A8, GADD45G, NAIP, CD44, GPM6B, SPTBN1, WIPF1, EIF1, PLLP, MSMO1, CRTAC1, CEACAM6, DNAJB4, HIF3A, YAP1, ALOX15B, FAM107A, FFAR2, STRAP, FKBP5, S100A9, ERAP1, PELI2, VGLL3, MCCC1,
ERN1, HES1, REPS2, OSGIN2, CNOT8, SRPX2, BMX, SEC14L4, TAF9B, SFXN3, CXCR1, HIPK3, ZFAND5, TLR6, CDKN2D, CXCL1, DENND3, PLSCR1, SSBP1, EIF5, CSF3, EDNRB, CEACAM5, NEDD9, STON1-GTF2A1L,
PSG6, GADD45B, AFF2, PHF20L1, DDX21, SPOCK1, ETS2, CEACAM7, SELENOP, PSG1, SLC26A2, SLCO1A2, CCR2, MMP8, VAPA, MORF4L2, BHLHE40, FPR1, SMCHD1, AGO2, ZFC3H1, RAB27A, CEACAM1, TJP1, YAF2,
MTHFD2L, CD177, IL6ST, BDNF, ECHDC3, IL33R, ADAM8, INO80D

Set: PMC7659024-Supplemental Table 2.xlsx-Sheet1-GSE24206 Dn
Study: PMC7659024, GSE24206
